Organism: Homo sapiens
Source: Harmonizome dataset CCLE Cell Line Gene Expression Profiles
Set type: cell line
Association: gene-cell line associations by differential expression of gene across cell lines
Measurement: gene expression by microarray

High expression (699):
SERPINI2, TVP23C, KLRF1, HK3, KIF17, ORM1, SERPINB8, DEPDC5, ATP8B4, PIGB, MICAL1, KCNE5, AGO4, MTARC1, NCBP3, EVI2B, MYLK4, ACRBP, ABCB10, ATG16L2, TOR1AIP1, SLC66A1, HAL, IL17RA, PARVG,
CACNA2D4, KIAA0930, IL10RB, CNPY3, FIG4, ZNF521, LILRA1, PPP1R27, CCR2, IGSF6, LRRC25, SIRPB2, CLEC10A, IGSF1, WDR49, MEFV, RGS18, NUP214, PARL, FAM13A-AS1, NLRP3, PCLAF, PNRC1, NUDT7, MRPL44,
SETDB2, GSDMD, RAD9B, EVI2A, CLTCL1, IRF2BP2, P2RX1, PPP3CB, RNPEP, LOC100507642, TEC, TRPM4, TSNAX, ARHGAP9, NMD3, SPTLC2, FUT4, PYGL, RAF1, TASOR, DELE1, CLEC4D, TMEM121B, TSKS, CYBB,
DAZAP2, TIFAB, UFC1, CYSLTR1, DRC8, TAB1, TMEM71, CCSAP, MPEG1, LIN9, RNASEL, SYF2, GRK2, AOAH, SLC25A40, ALX1, SLC28A3, APOBR, CACNA2D3, IGSF10, GABRR1, CXCR2, STAR, CLEC1B, C1QTNF7,
DCANP1, HNRNPU, LY86, HRH4, LST1, PACC1, GNPAT, EMB, TESMIN, SPHAR, SENP6, PGBD2, LAT2, ANP32A-IT1, BAZ1A, NXF3, CIDEB, GBGT1, TRAF3IP3, TRPM2, SIRPB1, CD209, HLX, ZEB2, PCBP1,
TLR8, MS4A7, COL8A2, TREM1, RNASE6, BIN2, MS4A3, MS4A14, LYST, TYROBP, PIWIL4, APEX1, NAA80, ADPGK, RUNX2, LOC100049716, IRAK4, FOXP1-IT1, IMPDH2, DPEP2, ATG13, LPO, TLR2, RBM34, LILRB2,
HAUS4, TRAPPC11, CD93, CLEC12A, SIRPD, PLB1, NMNAT3, SLC15A2, ANKMY1, AK2, TRIM27, USP31, SLC26A8, PAK2, HECA, SLC22A15, VIT, CCL23, ZBTB33, FRAT1, EMILIN2, MANBA, MFSD1, CCL5, ABRAXAS1,
DOP1A, LRRC34, LOC100506882, CCR5, VAT1L, SMYD3, ZNF230, ITGAL, PGLS, ARNT, PBX3, CNOT8, LINC00477, ZMYM4, PTPN7, C1orf54, IL22RA2, MMRN1, C1orf162, CLEC12B, CLEC5A, UPK3A, RNASE2, RCOR3, CEACAM4,
LILRA2, RNASE2CP, NSMAF, FCAR, TDRD7, QARS, GHDC, SPI1, ST3GAL3, RASGRP4, CLNS1A, TEX22, MNDA, NUP133, DOCK8, MEF2D, ZNF692, ZNF516, DOCK10, CCDC22, RXFP2, SHOX2, AARSD1, RELL2, NFAM1,
WDFY2, THBS4, LILRB4, MELTF-AS1, GTF3C5, AZU1, SLC26A9, TRAV22, GPR84, LOC100506585, CLSTN2, PDZD7, PRAM1, LOC100505710, ITGAX, AFG1L, MAPKAPK2, FRY, HNMT, RRN3P2, ADSS2, COPG2, SPIDR, PTDSS1, HCG11,
MS4A6A, NAGA, PSTPIP1, LTA4H, B3GNT8, ATG7, NOA1, KCNN2, PHACTR3, TIPE2, ORM2, RNASE3, TGM5, PLPPR3, TARBP1, LOC643072, IRF8, ZNF496, TNFSF13B, PYCARD, CLEC11A, SCGB3A1, SLC11A1, MUM1, RNH1,
SRGAP2, WDFY1, PLD6, RASSF4, PTPRE, PPP1R18, C16orf54, LGALS9, CDC50A, RAB4A, PHF3, RPUSD4, SUPT3H, UNC5C, ARG1, GPR82, CTSG, COQ8A, ANGEL2, SNRK, LYZ, STXBP2, MR1, CX3CR1, HSD11B1,
PNPLA1, GAPT, STAC3, FCER1G, RPS6KA1, PCNX2, STING1, DMXL2, MCCC1, KBTBD11, ACTMAP, ZNF451, ABHD15, PARP8, GDI2, PLD4, CD244, FCAMR, BPI, CSF3R, ATP1A2, CRIP3, LTB4R, ACTL9, RXFP1,
SLC22A16, CEP162, SREK1IP1, PTPN6, ARHGAP30, CASP8AP2, PTK2B, MARF1, FRAT2, TAOK3, FHIP1B, TREM2, TAF5L, QTGAL, CNTRL, PIK3R5, ZNF763, RAB24, LETMD1, HDHD5, CSF1R, FAM135B, MYCBPAP, STK11IP, APAF1,
SERPINB10, MVB12B, FLT3, VAMP8, FANCE, DEFA4, ORC1, CDC5L, INTS6L, SPNS3, SCCPDH, TMEM170B, CDK19, LILRB1, MAN2B1, P2RY13, BAZ2B, DOK2, EIF4A2, RPL3L, SPEF2, ZNF438, CDC14A, RFLNB, TOMM20,
KDM2B, CD300LF, FAAP100, S100A12, PHF21A, CYB5R4, MCEMP1, MYB, MIS18BP1, NMUR1, TASL, LY86-AS1, DENND1A, RASSF2, HSPBAP1, AKAP7, CEBPE, SLC2A9, FAM78A, SLITRK4, PREP, SEC63, FSAF1, IRAK3, PITX1,
RPL31, HYAL3, DGKG, MRPS27, NT5M, LOXHD1, LPL, FBXO15, PTEN, CYTH4, PECAM1, CEP57, TOP1MT, ATM, CFAP119, SLC75A1, PHF7, CCDC88B, EXOC8, HRC, ZNF384, ADA2, RILPL2, EIF3E, PROX2,
NCOA4, HELQ, ARMH1, FAM163A, PRG2, SNHG8, SCLT1, IKBKB, DENND3, CSKMT, ZNF318, LPAL2, MYO1F, GRAMD4, HERC3, OLAH, NUCB2, PPP2R3C, CEP350, MRPL33, RET, ZNF788P, BNIP2, MND1, CSTA,
WDR26, PTPRC, PTAFR, TNFRSF1B, ARHGEF3, JAK2, HCK, CCR1, TNN, RCSD1, ASGR2, PRKY, IFFO1, UTP6, HLA-E, CD37, DEF6, FGR, TRIQK, ITPR1, MTM1, RNF220, SIGLEC6, PSMB10, PPP2R5A,
APBB1, CLECL1, LOC100506844, LPAR4, ADAP2, LOC646214, LOC100128751, TRIM13, PLAC8, ERP29, GPR132, UHRF2, CLCN7, RNF166, ANKRD13D, NRROS, JAML, SYK, F8, EIF2A, MILR1, MOSPD3, ESYT2, HTR1F, ELANE,
IL12RB2, CDT1, TPP1, MSH3, ZNF589, LOC729296, ELOVL3, RIN3, CIRSR, NOD2, ATXN7L1, ERICH4, HASPIN, CAMK1, SYNGR1, CSF2RA, COG2, TMT1B, ARL8B, TOR2A, ZNF333, CARD9, DDX59, RPA4, TMBIM4,
B3GALNT2, PPM1L, SFMBT2, CD4, CLASP2, SDCCAG8, PGC, TOR1A, NUDT13, ASGR1, RETN, RASGRP2, TRERF1, NEK4, WNT6, MYPOP, NMI, SEMG1, HAPLN4, THAP1, SMARCA2, AKR7A2, PRIM1, MCMBP, ADPRM,
IL6R, HADHA, UCN, RPL13, PRKCD, SIMC1, ALOX5AP, CR1, GPSM3, ARHGAP15, EDEM3, SLC36A1, POPDC1-AS1, H4C7, CYBC1, DNAJC5B, S1PR3, LOC400940, AIF1, C5orf63, LOC1720, SHISAL2A, ERLIN1, CD300C, HPS4,
KCNE1, MPO, PRTN3, ITGA7, DYNLT5, ZNF280D, HSD17B11, KIF14, MS4A4A, LRRC39, MEF2C, DACH1, NCF4, PSKH2, CD69, RBPJ, SOBP, SEMA3G, NKG7, TREML2, ITGB2, CEBPA, CTSS, IL1RN, POLR1D,
PARP15, ZNF672, UPB1, BRCA2, KLF16, LRRC27, HIGD2A, NDNF, ZC3H3, PLCB2, PREB, AZIN1, LEO1, EIF4G3, NUMB, MRE11, KLHDC1, CASP1, UVRAG, TP53BP2, PPIP5K2, PROK2, BCL2, INO80D, TBC1D1,
ANP32B, HCLS1, GPR34, IL3RA, SPN, PRG4, CDCA7L, AGT, CNST, SATB1, NRM, CSK, MTMR11, ARL11, CD180, PTGER2, C8orf44, LOC81691, NTPCR, CXCR4, IFT122, RAB3GAP2, GFI1, SMCR8, NCOR1,
HSH2D, IARS2, DRAM2, CAT, FGL2, SLC35A1, NACA4P, SAMHD1, ACAP2, ERLIN2, PCDH12, PAN3, NLRP12, SETDB1, DENND1C, MAN2C1, TADA2B, CTRL, IFNA21, MSS51, COL24A1, LOC286370, WAS, ABCB7, AMY2B,
GIT2, LAMP5, ADGRA2, P2RY2, NOB1, CARD8, SUN2, ASCC3, DOP1B, SIGLEC17P, METTL9, LMO2, MCM9, FCER1A, KLHL12, CHCT1, GIMAP1, ST8SIA4, USE1, CKM, KDM5D, LAIR1, BUD13, SMC4

Low expression (317):
MSL2, FBXO21, DPY30, FDX2, RUFY3, DENND4C, URB1-DT, EXD2, ZNF827, ZNF23, OTUD7B, HECW1, GIPC1, MAL, PEX5L, PTPN4, SLC37A3, DAND5, TMEM18, ABCG4, CPTP, CASKIN2, POU3F1, MTERF2, CALM2,
PIERCE1, MOGAT2, IRF2BPL, CDH18, LOC100507547, LRP6, NGRN, CAMTA1, GOT1, SLC30A6, CDK15, NYAP1, DLK2, RABAC1, PLEKHA1, GORASP2, TSLIG3A, PFKM, NPPA, DMWD, PTK2, RASD2, ALG14, ARHGAP5-AS1, SMAD1,
NCOA1, NHERF2, TMEM263, PEX10, PPP1R26, MPND, EML4, NAGK, ZNF19, ARHGAP5, EPB41L5, TMEM134, LLGL1, ANKRD29, MAGED1, SRD5A1, ELOB, MSI2, PRXL2B, ZNF208, VAPB, RILPL1, MRPL20, SMPDL3B, LRRC47,
ESAM, ZNF721, ANXA7, ID3, SNTB2, ECI2, MRPL49, TMEM8B, TMEM237, ECE1, GARIN6, ID1, TMEM177, TBC1D16, TG, SCRN1, SGMS1, ZC2HC1A, BUD23, REDIC1, GPRC5B, ARPC1A, SERPINB3, YKT6, GNA11,
PCGF2, SLC12A7, LRRC8A, ALPI, GLRA2, OXTR, CRYZ, SNTA1, ATP7B, MED27, PLA2G2A, EPHB4, IQUB, UBE2J2, ITSN1, ZNF718, GPR153, PHGR1, MCFD2, PFN2, EFHD1, TRAF4, ZNF30, SMAD5-AS1, HSD17B10,
DUSP1, ADGRB2, ACP6, PSMD11, KLHL27, SSU72, PDE1C, SLC25A4, CDC42BPA, PDRG1, PTS, DNASE2, HECTD2, MRPS17, FAM9A, EXT1, EPOP, EIF2AK2, EYS, TMEM252, SPTBN1, ABCA11P, LINC00593, SUN1, ZBTB20,
ACOT7, PPME1, PARD3, SEPTIN10, EMP2, KRT10-AS1, ZBTB8A, SLC35F6, AIG1, CEMIP2, HACD3, CSTPP1, TCEA3, AURKAIP1, NTN5, GCH1, RIT2, RNF32, MYL12B, PRDM16, KDM4D, PYCR1, KRT10, CA1, PTPMT1,
FAM229B, GPAM, MYORG, HSD11B1L, AGK, NAT16, VAMP3, MAP3K14, DOCK1, MYLK2, CREM, SOS1, PPT2, H2AP, TRIP10, RRAS2, SAMD3, CD3G, CEP104, ADCY5, TUBB4B, APC2, SLC44A4, CBY1, OPTN,
LOC91450, DDR1, PALS1, CD59, LCLAT1, AP3D1, DPP10, FGF18, ALDH1A2, SLC26A11, DNASE1L3, IGF2BP3, FAM13C, POLR2L, PANX2, TAF15, TDRG1, RER1, ICMT, ATG101, CALML6, ANKRD52, NKX3-1, YES1, SLC35B1,
FLJ41757, YPEL3, DYNLL1, LOC100507156, ATOH1, ORMDL3, STRAP, CRK, MTCL3, PACRG, PRR7, FRMD6-AS1, TRIO, TRIM3, BPHL, MALSU1, FJX1, FBLN5, LOC100130938, SIX4, METRN, LMOD3, RCN2, NDUFC2, PLAAT2,
RMDN3, GET4, PDE5A, FBP2, SPSB1, SPMAP2, COPS8, PSEN2, SYNE2, HNF4A, LINC01547, LOC441666, TULP3, PCDHB4, PSPH, AAMDC, CST13P, TNFAIP1, SLC9A2, PLEKHG3, GRIK5, DEF8, KIF13A, PSMD1, KLF10,
DAOA, MIR3936HG, RXFP3, S100A13, LINC00028, NRBP2, RAVER2, ATP2C1, MID1, DZIP3, BIRC6, AKNAD1, CCDC24, GRIP2, SMIM43, SPACA9, FBXL18, ZNF91, UBFD1, MTA3, PRDM6, KLHL25, HIVEP2, C20orf141, C12orf60,
H1-0, DENND5B, TPD52L2, MORC4, FGF11, KSR2, ACVR2A, PLEKHA8, HSD3B7, IL22RA1, ATXN1L, OLIG2, LINC00467, PSMD10, SLC25A25, RAB3IL1, EFR3B

Gene set: OCIAML2
Human acute myeloid leukemia cell line; established from the peripheral blood of a 65-year-old man with acute myeloid leukemia. (BRENDA Tissue and Enzyme Source Ontology, BTO_0004619)
